Organism: Arabidopsis thaliana
Source: Gene Ontology annotations
Aspect: molecular function
Evidence codes: IBA biological aspect of ancestor; IDA direct assay; IEA electronic annotation

Genes annotated directly (9):
- LOG7 (Putative lysine decarboxylase family protein): enables, IDA PMID:19837870; IBA; IEA
- LOG8 (Putative lysine decarboxylase family protein): enables, IDA PMID:19837870; IBA; IEA
- LOG5 (Putative lysine decarboxylase family protein): enables, IDA PMID:19837870; IBA; IEA
- LOG6 (lysine decarboxylase family protein): enables, IBA; IEA
- LOG2: enables, IDA PMID:19837870; IBA; IEA
- LOG4 (Putative lysine decarboxylase family protein): enables, IDA PMID:19837870; IBA; IEA
- LOG1 (Putative lysine decarboxylase family protein): enables, IDA PMID:19837870; IBA; IEA
- LOG9 (Putative lysine decarboxylase family protein): enables, IBA; IEA
- LOG3 (lysine decarboxylase family protein): enables, IDA PMID:19837870; IBA; IEA

GO term: cytokinin riboside 5'-monophosphate phosphoribohydrolase activity
Catalysis of the reaction: N(6)-(dimethylallyl)adenosine 5'-phosphate + H2O = N(6)-dimethylallyladenine + D-ribose 5-phosphate.
Identifier: GO:0102682
Synonyms: N6-(Delta2-isopentenyl)-adenosine 5'-monophosphate phosphoribohydrolase activity
Parent terms: is a hydrolase activity, hydrolyzing N-glycosyl compounds
